Organism: Homo sapiens
Source: Harmonizome dataset ENCODE Transcription Factor Binding Site Profiles (part 2 of 2)
Set type: transcription factor binding site profile
Association: gene-transcription factor binding site profile associations by binding of transcription factor near transcription start site of gene in cell line
Measurement: transcription factor DNA-binding by ChIP-seq

Genes, continued:
RP9 FBXO38 UBE3B PSME3 SPNS1 KLLN ZER1 DNAJC2 LOC728743 MIR3191 RPP38 RPS3 H2AC16 RPRD1B MIR3190 LINC00235 GMPPA SIRT4 C2orf42 STKLD1 EEF1B2 PRR14 ADSL ZMYND12 PPME1
PHKB MARS2 AURKA BOLA3-DT GEN1 COA1 ESF1 SLC30A5 PSMC4 YWHAE SNORA16A GEMIN6 GLRX5 JARID2 STAT1 EDC4 SLC2A4RG ALS2 PPIL1 IPO9 ZNF30 SMUG1 THRAP3 INO80B-WBP1 NUAK1
FAM216A TUBA1C FOXA3 RPS24 ITFG1 SLC35B1 GGA3 ARL6IP1 RACGAP1 ANKRD13A NSUN4 POLR3F SCNM1 NOP9 CCT5 LYRM7 MIR4646 KIF20B FBLN1 RETREG3 ZNF292 LRPPRC TSR3 SLC3A2 ITCH
TSR1 DPH7 AFG2B SNORD58B PPP3CB WRAP73 ARMCX5 SLX9 ANTXR1 KLC4 MROH8 KAT5 DDX41 ALDH4A1 USP38 PPM1B CALM1 SNX29 ERLEC1 PLEKHH3 SCFD2 NOL10 OSGEP RPL17-C18orf32 FDPS
TRIP4 NDUFA1 RND2 POLR1C MBLAC1 ERI1 HDGF PCOTH PNKD LOC283922 KAT6B XRCC4 RCC1 FBXL19-AS1 ZNF155 DPP9 BAZ1B PAN2 INTS4 ZNF790 KIF24 DIMT1 TFIP11 ZC3H3 GPRC5A
MRPL24 ZNF502 PSMD7 METTL17 CLPTM1 ZNF35 VPS50 LDAH SMPD4 RAB5IF HOOK2 GPD1L GPATCH4 KLHL12 POGLUT2 NEMP1 VEZT TAF5L FSD1 MFN1 MIR4453 NUP43 MIR4515 CLP1 NVL
MAIP1 RBM18 NME1 S100PBP TEX2 FPGS ZNF252P RIOK2 ZNF773 C12orf60 PEX19 CAVIN1 MSL3 FBXL9P RPL27 TOR1B WBP4 DHRS1 ZNF324 HCFC1 PPCS SPPL2A FGL1 GALC C19orf73
GLO1 PIBF1 SNORD110 H4C3 UBR1 ATG16L2 TMEM147 KATNAL1 MNAT1 THOC6 PRKAG1 TP53TG3B TSNAX-DISC1 MAP3K13 EIF1AD MUL1 MDH1 ZNF674 APEX1 HERPUD2 CHFR POLQ DAPK3 STK40 GPR108
DNAJC24 PSMA3-AS1 BAP1 AXL SFN GATB NFE2L1 GPAM TOMM70 PET100 CTDP1 ITPA RPL17 AAR2 TOR2A BLOC1S5-TXNDC5 THAP10 MTBP LCORL UCKL1 PSMC2 TCF3 ST3GAL2 ZFP36 LSM7
MDH2 KMT5A AGAP1 TEPSIN CARF PDCD2 C4orf46 ZNF574 COX8A LINC00273 ACADSB MYG1 PDIK1L TACO1 DNAJA3 FBXO11 ABCC5 SLC39A9 STK16 BRAT1 MICALL2 YY1AP1 VPS28 SPAG9 C9orf72
RPPH1 SEPTIN2 NME4 POLR2J3 RCE1 EDRF1 ZNF140 R3HDM1 MAGED1 PMM2 RSRP1 LNPEP GYS1 C1orf35 CLCF1 NCLN BAG4 GCC2 LETMD1 SBDS MSANTD4 MTR MIR423 S100A1 SNRPE
TSC1 GAR1 DDA1 PIK3R4 SUCLG1 MADD CAST KNTC1 PLEKHG2 NUBPL ANXA2 LOC645513 MRPL44 TMEM183BP FIBP BCL2L2 ATG12 TRIM28 SF3B1 RBM8A ZNF496 SIX5 EVI5L SF3A3 TONSL
CFAP221 PEX16 TP53TG3C MCM4 EIF3K METTL25 POR WASH2P MTRF1 ZC3H11A NIP7 TNRC6A ZNF526 SNAP29 SNORA14B RAB4B-EGLN2 FSAF1 PPP1R21 IMP4 ZBTB40 TTLL3 NR1D1 MTPN RPS25 EPB41L4A-AS1
SNORD54 LZTS2 PBLD KANSL2 RAP2C UBLCP1 DRAP1 AGK SCFD1 WDR12 WDR73 SMAD7 FANCF OGFOD2 RPL21 PLS1 PEAK1 BRCA1 MIR3913-2 GTF3C4 PSMB2 RHBDD2 SNX5 PLA2G15 SDAD1
WDR27 B3GALT6 CUEDC2 HSPA13 TEDC1 CBR4 TRMT1L EPM2AIP1 RCC1L DTYMK MRPL30 SNORD50B UQCC1 ZNF513 PSMC5 ILK CDK13 PSENEN CCDC146 LSM6 UBN2 PKN2 ZFP36L2 INSIG2 INTS3
FIG4 ATP5F1B ARHGEF1 SLTM LRRC14 BET1L RFC4 RAB27B TP53I3 CTNNBL1 IK LTA4H ARMC5 PPP2R1A ABCF2 HEATR6 ZNF37A LINC00324 NONO SAMD12 MAP3K10 ERCC8 IMMT DAZAP2 RTN4IP1
ZFAND2A BHLHE40 PGAP2 SUPV3L1 ZNF777 AK2 BCCIP AGPAT5 ZNF544 CPNE1 AKAP10 HSPA4 COX7C TRRAP TMEM238 ZDHHC14 AFG2A LOC652276 TUBG1 ZNF507 DDX21 TRIP11 NFATC3 PRTG PARL
ANKRD11 PRRC2C KLHL9 ENTR1 DHX30 TNPO3 NDUFS8 SAR1A HSPA9 DVL2 COQ6 TSGA10 COX4I1 NSMCE2 AP1S1 CRK EIF3D ZFP37 HNRNPLL SCLY DBNL XPO6 AGBL5 DCAF10 TEX10
PSMA3 ZBTB25 CCND3 PPIL4 ACOT13 ZNF740 ZNF180 BET1 CYTH2 ATG13 CDC42SE1 LOC100630918 ZDHHC17 ZNF570 SLX4IP SNORA13 ZNF148 RMDN1 MDN1 YBEY FAM168A ANKRD36 DESI1 FAF2 SCRN2
POLR3B CATSPERD CAPN15 PIGW H4C16 CCT6A NCOA5 BUB3 LINC00612 ISCA1 NFKBIL1 PPP4R3B IER5 MYL12B RAD51AP1 RIBC1 NMNAT1 RGS9BP CDCA2 ZNF747 ZNF425 MRPL27 VASP RPS4X ATAD2
MRPL23 LIN7C DMAC1 PPP6C MAP3K12 TRMT5 METTL1 SCAMP3 ATP6V1F MYNN ZNF23 SLC33A2 DCAF13 KBTBD7 DCLRE1A CCDC80 GTF2B ALKBH1 HAP1 SMPD3 TOR1A NECTIN3-AS1 EDEM3 TMEM39A STK35
LZTFL1 ZNF622 BUD23 MRPL4 PPM1L MRPS18C FAM120AOS CTDSPL2 RPL37 TCF12 BCL2L2-PABPN1 TIMM8B MIR638 KIF22 GALM RPL22L1 SLX1A-SULT1A3 RHOA TBC1D22B SCAMP2 LRRC8A TYW3 NUP88 COG8 EXOC4
DCTN4 TUT7 LMF2 SPPL2B SNORD44 BRD8 COG7 MIR3124 TARDBP KPNB1 ZNF419 WDCP MIS12 PSPH RPS3A CC2D2B TOR1AIP1 SLC35A3 NCBP1 ERG28 CHM BOLA2B LUC7L3 TAF6L ZNF561
GRK5 LOC100506713 SPEF1 CLTC PLXNB1 PCNX3 SGSM3 SLC25A46 FHIT MRFAP1 HPS5 LOC148413 COIL MAP2K6 PELP1 DGAT1 B3GAT3 ALG10B PSIP1 ATG14 POLD3 CPAP SLC71A2 RAB5A MARS1
ZNF345 SELENOT ZNF565 NFXL1 NUDT2 NLE1 CENPP DECR2 SLC12A6 NUMA1 PTK6 RNF7 DIAPH1 EOLA1 MRPS35 ZNF566 PHB1 RPL31 ZNF74 VPS37A SRP68 ATP6V1G2 FASTKD2 HSPA6 COQ9
ANKZF1 CRYZL1 SNHG32 COMMD2 ASF1B ZNF12 LOC100131691 IFT140 SIRT6 HDAC4 FKBP3 MRPL21 UBXN4 TTC23 SFSWAP MRPL33 ACP1 MAU2 GTSE1 ZNF416 AFF4 DISP3 SSRP1 TMEM245 TNPO2
SAP30BP SKIC8 CUTC CRYZ POLG CASTOR2 SART3 CBX3 AP2S1 LMNB2 IPO4 MGC72080 PACRG ARMC7 MARCHF7 SREK1IP1 SNX27 NDUFA9 POLR2J2 VPS11 TIMM9 IZUMO1 MIR92B TAOK3 ZNF624
ZDHHC16 GRWD1 MOCS3 WDR25 RXYLT1 ARIH2OS STAM ATAD3A LRRC49 DRC3 SNORD105 VPS25 TUT1 SIVA1 SLC39A1 WDR11 STK25 UBOX5 AMMECR1L WDR6 SCARNA16 LOC151174 MINDY3 CWC27 BOD1L1
TSG101 HEXIM1 C18orf32 SOD2 DDX46 COX19 EEF1A1 KAT7 RAD23B DPCD FOS POMGNT2 ARPC3 SNX17 MST1 ZNF564 PIGU TMED10 RAB11A PAPOLA AP3S1 GOLGA7 EXOSC1 ZNF684 ZNF211
RPL41 SLC38A10 POC1B-GALNT4 BMS1 LEMD2 BMAL1 RBM14-RBM4 MSL1 IFT52 ZNF879 VTRNA1-2 NRGN ATP5MC2 ATP5PO ALG1 MTMR2 CPSF2 SNIP1 GPR107 CACTIN DENND4B PRMT1 NDUFAF8 NFS1 RBIS
FANCI LOC100289230 ZNF286B SNU13 PTK2B KLHL8 AHSA1 SLC38A7 MRPL58 REXO2 PPCDC DYNC1H1 TAF5 PEX39 PHRF1 ZNF7 USP40 ADAM22 LINC00339 PIGL STK11IP SNORD46 MYC CLN3 RPN1
SSU72 BANF1 RBBP5 RBM42 CNOT2 METTL16 MUTYH ARIH2 FBXL17 NARF HSP90B1 VTI1A RBM34 NCBP2 KCTD10 LRTOMT SMN2 ZNF250 MLST8 GABPA RPL23 LOC100507250 RNFT2 ZNF576 LANCL2
UBXN8 MITF SLC7A6OS ZFP62 PCNA-AS1 ATG5 ZFP91 TBC1D23 ZC3H10 MORC2 PHIP ZCCHC3 QTRT1 CFAP43 SLC1A5 IMPDH2 HAUS6 SLC68A1 TOMM20 USP22 SHPK TMEM175 EMC7 DDX56 SMIM7
NCOA3 CDK9 MFSD1 SLC38A6 EP400 RECQL4 SWT1 NDUFB6 ZNF770 CHMP4B RPL36A GGPS1 CCPG1 ECSIT TESK1 UROS FCF1 FANCG CLTA FNTA TPBG ZCCHC9 CCDC57 U2AF2 FYRD1
ZNF850 MRPS30 CIAPIN1 MED27 ZKSCAN1 MCMBP AAMP ZNF586 POLR2A PPHLN1 MED9 ALG5 ATXN3 ZNF791 NSUN5P2 RGP1 UCK1 PCID2 EAPP HBP1 COA5 TRABD MCPH1 GGCX C7orf25
SDHAF3 SPACA5 SLC17A5 ZNF500 FRS2 DDTL MZT2B MRPS26 BMS1P1 GABARAP DNTTIP1 CPSF1 GEMIN5 BZW1 EIF2B3 KIF15 SRBD1 KDM5B RPSA WDR81 GNL2 PPP1R13L MIR933 TEAD1 EIF4A2
EFL1 ZCWPW1 ACOX1 CENPN OTUD7B FUNDC2 ZNF511 MRPL19 MRPL51 IL4I1 TMEM219 HAUS4 GAPVD1 ZNF343 TMEM59 IBA57 GORASP2 PANK2 NUDT5 ZNF497 STX6 YDJC RFWD3 TCF7L2 SDCCAG8
PPP3R1 OXSR1 EXTL2 COPE PRORP FLJ37035 SNORA84 S100A6 MINPP1 TMEM79 MIR4734 GAB1 CNPY3 ENTREP3 SNX1 SEC24C LOC643387 TPGS1 UBQLN1 PDCD6 UTP3 EOLA2 ATRAID MSL2 SCAND3
PPIG MDM4 COA4 EDEM2 DLST BNIP2 POP7 TCEANC2 ARID4B RAB14 SMIM5 RLIG1 MTM1 SPC25 NOP2 RPL22 MAP2K7 SYVN1 VIRMA GMEB2 ARFIP2 APOM LOC100506844 OST4 CAMLG
GDAP2 TBL3 MAN2C1 LINC00474 WDR90 VAMP4 RPL10A RANGRF POLR1F RFC5 VAX2 SRRD FAAP24 DICER1 HNRNPUL2 PTRHD1 SKP2 CCDC90B SNORD15A CHEK1 SNORD49A USP30 CMC1 HACE1 TMEM222
ZUP1 OARD1 SEC61G DMTF1 WDR36 SAFB2 MRPS10 CNOT7 TIMM17B RC3H2 HEXA HAUS1 CTU2 ANAPC2 SRRM3 FHIP1B VPS33A RIC8A RMND5A CYB5B CALCOCO2 DCTN5 SLC25A6 DNAJC9 POLDIP2
TBL1X TMEM217 IFRD2 CYRIB LAMP1 ALPK1 ZNHIT2 TPD52L2 NOM1 YBX1 MRPL37 DHPS PRCC RNF6 IFT70B C8G CREB3 WIZ TXNL4B SUPT5H GSTCD BRAF ALDH3A2 PDXDC1 ZNF606
TTC33 PLEKHM3 ZNF598 DNAJC19 CTC1 ARID4A DNAAF11 OGDH BICRA CKS1B MIR4638 FKBP4 H4C5 TOMM40 LINC00652 FAU RPS21 RRP7A IQCK CTU1 STAMBP APRT LARS2 TCIM GPT2
SLC9A8 BAX FGF14-IT1 PARG NUDCD2 PBRM1 LOC81691 ERCC3 YTHDC1 PSMD14 DNM1L KANSL3 SNORA78 NKAPD1 UBA2 KRT18 PYCR2 KTI12 THADA GPALPP1 MIR3655 ENY2 PFAS MIR611 EIF2AK3
AKIRIN2 ETV6 GSE1 FRS3 RPA1 NOP10 GTPBP4 SRRM2 WIPF2 ORMDL1 KDM3B ZSCAN21 PCSK9 BPNT1 CWC25 ISY1 TMEM258 ZNF517 ZNF582 GNB1 PDXDC2P-NPIPB14P HIRIP3 AP3S2 KHSRP PDPR
DLAT RPL23AP53 USP42 ADAM17 KIF5B ZNF207 FARSA ZNF599 MZF1 SEC23IP PEX3 TOP2A DNAJC30 TTC16 PHLPP1 TERF2 SETX ALKBH5 COX10 DYNLRB2 SERTAD3 OPA3 PPP6R3 PTP4A1 KYAT1
GABPB1-IT1 FOXJ3 SETD5 SHC1 BORCS7 SLC25A51 YIPF3 KCTD2 URM1 ZNF691 MTFR2 TUG1 STARD10 ALYREF ALKBH8 TRAPPC11 AARSD1 POLR3C MEX3A PRDM10 SFT2D3 KNSTRN SELENOK TLE4 FBXL6
RABAC1 TMEM209 TAB3 GRAMD1A NAA15 SURF1 GPATCH1 INCENP ZNF300 VAPA NOSIP MTX2 GGNBP2 NNMT DHX33 ZBED5 GTF2A1 TIMM10B SNAPC4 ZNHIT3 POLR2E LAS1L FMNL2 RPS6 TRMT61B
TRDMT1 PRPF18 SYNJ2BP-COX16 RNF10 DCAF1 MYO19 CNIH1 BRD7 FAM234B RPS8 MIR3184 RNU6ATAC SMC1A NUP107 VCPIP1 C18ORF21 PHF14 PPP1R37 RBSN ZNF71 UQCC3 MRPL13 GON4L BSCL2 GNPAT
UQCRC2 ZNF75A PSMD12 ZNF33B TMEM187 VPS9D1 NUP133 C1QBP SLX1A PAK1IP1 FIRRM RAE1 NDUFS1 NCOR1 SF3A1 SGTA MIR484 HNRNPD C19orf33 SLC39A6 CEP162 LOC100130691 RPL13 IL6ST USE1
U2SURP BRMS1L ZNF169 WASHC2A CTDSP1 EI24 SLC61A1 PLD3 RSRC1 CEP57 EEF1AKMT3 ZNF260 SLC25A38 YKT6 SMYD5 FTL ZNF384 HEXIM2 H3C14 ZNF765 RNF123 ATF6 MTTP EEF1G MOCS1
RAB7A CDKN2AIP MRPS14 DNAJC28 RALA HIBCH CYB5D1 PSME3IP1 ZFAND3 TRIB1 ALG12 MIR1908 HMGXB3 ZFYVE28 POP5 PEX14 MRPL1 SLC30A9 COMMD1 E2F6 NFYA SEPTIN7 ATP5F1A ARL6IP6 MIR4757
TSNAXIP1 MVD BBS1 ZNF449 RAF1 NUDT1 OTUD5 ABHD13 NDUFA2 MANF GPX8 ABCD4 MANBAL COMMD5 FCSK DDX23 NOL11 SF3A2 DDX47 COPS8 SNORA67 MICAL2 ARFRP1 SNRPF ZDHHC5
CYP39A1 PSMD9 WRNIP1 FUNDC1 C19orf25 HINT3 KMT2A ADCK1 INO80B BIRC5 ZNF76 CENPS GFM2 PRDX3 G6PC3 KIAA0753 CDK16 CDCA3 PUS3 SNHG6 MRPL36 MIR3960 AAK1 RPL23AP7 ZNF572
RSPRY1 SNORD35B FKBP14 FARS2 TGFB1 PUM3 BBS9 COX6C DDX49 CCNT1 RBM27 MIR22HG ZNF282 GIN1 EPRS1 MIR4738 ZNF354B KDM3A DYNC2LI1 PIGY HOXB6 SEM1 ZNG1E POT1 RNF34
GAPDH BOLA2 HSPD1 LOC642361 RARS2 RAB1B SLF2 EXD2 PMS2P1 ANAPC1 NDUFA11 PPP1R35 CCDC43 WDR45B SSBP1 THOC3 ARMCX5-GPRASP2 REXO4 MYBL1 GNPTG ZNF45 ESCO2 TAS1R1 TPRKB ZNF230
THOC2 XPO4 TMOD2 SRP72 CEBPG ARRDC1-AS1 COA6 PTBP1 BIN3 CYP46A1 LOC100130950 POLR2H MZT2A RAB29 WASHC4 KCNAB2 PTCD3 RPS17 CPSF7 RPL38 DNAJB13 BNIP1 SAP30 MED28 LARP4
TMEM203 CHCHD1 INO80D KIF5C YARS1 MYO1E SIK1 TRAPPC8 ABITRAM COG5 ZNF284 C12orf43 PDE12 PLCB4 DOHH LSG1 TXLNGY UHMK1 DCLRE1C SECISBP2L COPS7B NR1H2 PPP1R27 RPL28 NDRG1
PDF THAP5 TM2D1 CPSF3 DHX8 MTMR14 RSL1D1 DPH6 NRDE2 CHCHD6 RBKS PNN ZNF268 ZNF768 MVB12A NRDC IDH3B ZNF281 MTMR10 MGRN1 NME6 COQ10B ZNF567 NUP153 DCTN2
MRPL16 MED10 NKIRAS1 CLDND1 CDON ADAT2 MED17 CDC26 TSACC SNORD24 CFAP95 TECPR2 DPY19L4 ESRRA SNHG20 C8orf76 PDCL3 IFT38 WBP1 CDK20 PHACTR4 ZBTB5 EEFSEC ALDOA PWWP2A
SNRPD3 ZNF772 CDCA8 ZNF780A RAB18 SLC35E3 TSTD2 CSTF2T RPS12 NDUFC1 RNU4ATAC MIR320A C17orf75 HSPBP1 ADPGK GAN TRNAU1AP DCAF7 CLCN7 HACD2 SNORA57 SNRPG PSMG3 DQX1 MAGOHB
RAB6A SGPL1 ZNF235 ZFP90 FGFR2 SMN1 SH3YL1 TRAPPC2B UBE2J2 PPP2R3C TRAPPC3 SNORA9 SNORD101 PHF12 NXF1 CCDC126 TIAL1 SSR2 BTF3 CXorf58 EHD3 PIH1D2 ATP5MJ YRDC TSN
DMAP1 PRCP PAF1 AFMID OSBPL11 TTC5 MCOLN1 ODR4 PMF1-BGLAP CACYBP H2AC20 CFAP52 KIAA2013 PREB DENR ZNF212 VPS37B TGOLN2 ITPKC CEBPZ MRPL50 MCM3 SPINT2 NDUFA3 TAF1C
TMEM250 MDC1 ATE1 CEP290 CENPT POM121 NAT9 INVS FAM162A ZNG1B ZNF776 USP15 UEVLD ITFG2 SRP19 PLOD3 NSD3 NUFIP2 MIR4795 GTF2H1 GBE1 MAPK7 ING4 NPRL2 YIF1B
ATXN1L ATXN2 FBXO22 C1orf74 DYNC2I2 LOC100268168 MRPS21 ZNF32 ZNF33A SPTLC1 G6PD ZNF285 THAP6 ZNF34 EIF4B SNORD12C UNC45A TAOK1 LACTB2 RPL18A WBP2 VPS26C NGRN CMPK1 BORCS8-MEF2B
DCAF17 TMEM41A EDF1 BFAR ZNF554 COQ3 TBPL1 AP1G1 GDI2 SELENOO MRPL34 MTG1 PGM2L1 KDM5C EAF1 NOCT ISCU SLC25A25 MOGS PIKFYVE SAAL1 ZC3H4 ZNF470 TBX6 WASHC3
LRIF1 TXLNG SNAPC3 NCDN UBE2D1 DDX11L2 SMARCD1 TUBG2 B9D1 ERCC5 TMEM68 THBS3 MIRLET7I TRAPPC10 L3MBTL2 TMEM69 ADGRL1 KIAA1143 ADK TACC3 OAZ3 NR1H3 TRIM35 TCP11L2 ABRAXAS2
HAGH ZMYM6 HNRNPF ACOX3 ZNF687 STAG3L1 SPAG8 XPO7 GRIPAP1 THAP12 SIL1 LOC100505549 RAD1 MRPL40 RNH1 CHMP4A PSMC1 UTP23 SMG5 DICER1-AS1 D2HGDH PVT1 CHURC1-FNTB NSRP1 RAD51
NEAT1 CLPTM1L GUSBP4 PYGO2 MTO1 NFAT5 AIP USF1 ZNF264 CWF19L1 HMGCL SNORD27 CYP20A1 OSBP CATSPERG SPAST NUDT12 ERMARD SUGP1 SNORD58A RRP8 ZNF774 RBM33 AGFG1 LOC100630923
ARL14EP SACM1L SENP3 GMPPB SFXN5 PCNX4 METTL25B GCN1 PDIA5 CCDC117 STRIP1 PHF13 GMPR2 DDX20 NOP56 TMEM186 ORC6 DCUN1D2 LOC100130451 MBTD1 AGO3 CWC22 CCNL1 UQCC6 AKR1B15
MED8 USP8 PDCD10 DCAF11 ACADVL FUBP3 MRPL2 NUF2 LOC100286922 MIR141 MIR3913-1 BPGM LIG3 TSNAX MRPL35 NDUFB5 DBP ACTL6A DCP2 ASB3 TMED9 LOC100289561 IPO13 PRKN NAA50
RBBP4 PHF5A LOC100294362 NUDCD1 ARHGAP19 TMEM101 TBC1D8B RRP15 EXOSC2 TRMT10B TRAK2 WDPCP PPP1R7 RRS1 ZNF286A THAP8 TMX2 ZBTB45 TARS2 LETM1 EHD2 CCDC150 CSE1L ZNF585A SLC9D1
MTERF3 PLAGL2 ZSWIM3 WASH5P RRP1 FLII MTOR DHX57 RIC8B ATP13A2 ACOT8 ZNF764 ZNF549 STAU1 RNF20 EBAG9 EIF3A TTBK2 ELP1 PLEKHB1 BUB1B POLL DUSP28 PMVK NKIRAS2
MIR3917 BRD9 SUCO SNAPC5 PTOV1 MIS18BP1 CSDE1 NDUFS4 SIRT3 LINC00473 AHCYL2 BCL6 MIR22 DENND4A NIF3L1 STXBP5 CALR LRRC28 LYPD5 DXO PFN2 YIPF6 PRMT7 TMED2 DYNLL1
POGZ MRPS34 SRSF2 TMOD3 CTF1 DPH2 ZFP91-CNTF MAP4K1 ZNF780B SYNJ2BP RPLP1 CIDECP1 COMMD6 ZNHIT1 POC1A MNT NECAP1 MRPS16 ACTB LRRC24 INO80 FBH1 MUS81 ERCC1 COMMD4
PPOX TMEM11 EIF3H PIK3C3 POLR2J C11ORF48 SMG6 ATG4C DAZAP1 MTRF1L PGLS MEMO1 H4C4 DPH1 TRMT1 CEP250 KNL1 SMNDC1 ANKRD42 TOE1 STRADA LINC00115 TUBGCP5 SNHG12 RWDD1
SNRPB2 MKRN1 DPM2 TAF11 H2AC18 TOMM5 PLEKHJ1 TFEB TRAPPC1 CBX5 ARL5B MIR4707 XKR9 MFSD11 ZBTB37 TSEN2 POLR3D ACAD10 SLC39A13 CHCHD4 BCDIN3D UXT MIS18A PFDN5 COA8
ANKRD40 POLK RPTOR HEMK1 ST13 MAP2K1 CEP97 MRPS2 BDNF-AS INPP5B CAMTA2 ATP1A1-AS1 ZBTB1 CFAP68 RAD9B NHP2 LNP1 HEXD UMPS ZNF398 SNX6 GTF2H2 EXOSC9 OTUB1 CAMKMT
GTF2E1 ATF6B NOL8 NIPBL ZSWIM8 DGAT2 DAAM1 ERGIC2 UBP1 ERP44 KRR1 SNORA50C GEMIN8P4 IGSF9 ZC3HC1 PHAF1 LAMTOR2 WDR3 C8orf44-SGK3 H4C15 SMC2 CLASP1 HTRA2 COX11 LRRC58
MAGOH RNF139 KIF3C DPY30 SNAP25 RECQL5 RNF181 JADE1 N4BP1 PEX11B ATXN2L CHCHD5 SP1 M6PR SDHAF2 IRF2BP1 RPS23 WDTC1 TVP23B ZNF580 GBF1 ATF4 DUSP5P1 ZNF408 DUSP11
ATP5MK TTLL7 NUDCD3 TMED1 NUDT9 ZGPAT RDH10 DLG4 HERC2P3 TMUB1 NFX1 COX6A1 NIPA2 PPWD1 IFT172 DNAAF10 CFAP77 KDM5A PRPF19 ATXN7L2 CIAO2B TRAPPC6A LSM12 IRAG1-AS1 SPATA17
MAK16 MAP3K7 RFC2 ZFR UTP11 MTIF3 NBN MC1R LONP2 MIR4323 TLCD1 CHMP6 XAB2 ZNF573 SNHG7 POLR3K SAMD13 ZNF787 MBD5 RBM26-AS1 TIGD1 TOPBP1 SNHG9 LIN7B CUL9
ITSN1 ZFYVE26 DNAL1 PPRC1 OTUD6B RPS15 PAAF1 PMPCA CMC2 FGD6 MTSS2 UTP6 KRT80 DNAJB6 GIT1 JOSD2 TAF7 MED24 TMEM183A U2AF1 LOC93622 UBE4A KCTD20 BRF2 FBXO9
ECE2 BUD31 SAMD12-AS1 SAP18 RWDD4 GANAB SNRNP35 ETFDH FBXW2 FLAD1 NAIF1 ZNF721 PILRB ZSCAN25 H3-3B SLIRP-OT1 ASB8 INIP NQO1 UQCRH PSMD5 U2AF1L4 NDUFAB1 WBP1L SHARPIN
H2BC18 BCAS2 DNMT1 SLC31A2 PLEKHA8P1 IGBP1 WTAP LAPTM4A LOC100507373 MIR181A2HG RRAS DDX55 MRPS12 CHAF1A LYRM1 DYNC1I2 KPNA3 SENP5 TMEM230 ZNF571 PRIM1 ZNF749 METAP1D SYT5 ZNF233
ERH MED20 SMAD6 SNORD50A WDR5 CCDC157 ADPRM TMEM94 NOL7 ATP6V1C1 CPEB3 SLC5A6 ZNF552 TCP1 CHURC1 ZNF8 JPX COX5B IFT22 CDCA5 FANCM CA11 TMEM18 ZNF839 AGPS
SPATA2 CEP89 RPAP1 STX10 C8orf33 TOR4A HACL1 SNORD49B RNF166 COP1 FAM161A CLK2 SND1 WDR18 TMED7-TICAM2 LRCH4 FAM222A E2F4 PLA2G6 SUPT7L WDR55 ZNF444 PTPN11 SNORA6 LRP6
CTSA VPS33B UBAC1 ZCCHC8 SNORD45C CCDC28A INTS5 SLC20A2 MEGF8 TBK1 PUF60 IGFLR1 STX16-NPEPL1 CNTD1 SBDSP1 TIMELESS APTX ZCCHC4 DDX51 TIGD5 DUSP1 RPAIN ABI1 HIRA FBXL18
COPS9 PPAN FASTKD5 MSANTD3 NEDD8-MDP1 NEU3 ADRM1 RTEL1 TMEM237 PRKAR1A CRTC2 HS2ST1 KIFBP CTR9 PARPBP ZNF512 MORN1 CARD8 PSMD1 MIR663A MRPS5 KCTD9 GLYCTK PRKCSH SACK1H
PRSS27 SON PCLO MAPK1IP1L ORC2 ASB6 TM2D3 RAD50 GINS1 UQCRQ ZNF184 TUBA1B MTMR4 ENO3 COQ8B ALDH6A1 WDR59 LOC100506083 IRX5 SLC35E2A TSEN15 CFAP61 PDCD6IP ATRN BLOC1S1
SERTAD1 CENPBD1P RPP40 DFFA LOC100288846 SAMD4B NCAPH2 CCP110 C15orf40 GBA2 RNF115 NDST2 MKKS HIPK1 XRN2 VMP1 SNORA3A ACBD6 HDHD5-AS1 DCAF12 RAD51C ACLY APPBP2 TEX261 SYF2
ZNF277 SNAP47 NDUFC2 CCDC38 CFAP410 ILF3 STRAP TSPAN31 DAP3 RPL35A STX18 ZNF800 VRK1 DIS3L2 ODAD4 TAF1 VPS72 SLC39A3 NDC80 MIR200C GMFB MED19 STOML2 RNASEK MTX1
NPHP4 POLE3 FAM222B DPYSL5 LCMT1 KIAA0319L RPL27A SLC35A2 USP21 TAX1BP3 H2AC6 PSMD8 CNOT6 RAB4B DCUN1D5 MIR3928 ABT1 PTDSS2 RBM26 TTC27 SDHAF1 FAM156A OTUD4 GPATCH8 GIT2
ZNF614 ICE2 CCDC85B ZSCAN2 NDUFB3 SHLD1 TFG MTMR9 FAHD1 PFKFB2 GBA1 RNF13 GTF2I EIF4A3 ERI3 PAK2 TMEM127 ARMC1 METTL13 ELMOD3 ENSA SNRNP70 TAF13 ZCCHC10 AHCYL1
KPTN SPRED2 PRPF38A FAM174C RPL7A IFT80 PIF1 CBY1 MRTO4 FBXO36 FAM133B IPO7 NECAP2 GGH GOSR2 SRP14 SNRPC PIGB ZNF224 NFKBID SLC52A3 ATP6V0B FUZ SEPSECS ZNF420
CDC6 TTLL4 GALE C19orf48P ATG16L1 DARS2 UBE2F-SCLY TMEM17 ZSCAN22 SLC30A7 CYB561A3 SNORA70 DESI2 NDUFAF2 ARL8B SNRNP27 MRPL48 TSSK6 WDR24 PNPLA6 ETV3 GOLGA4 DCLRE1B PGBD4 ZDHHC4
NSUN3 N4BP2L2 ZSCAN9 DPM3 METTL2A THOC5 QSOX1 UFC1 SRRT SERP1 BANP PPP2R5B USP20 PINX1 ALG14 LRRC45 LIN54 RPS11 BTD FBXW11 VEZF1 DHX29 ZNG1C TMED5 COX7A2
CSTF2 IER2 LARP7 SCRIB SLC19A1 MRPL38 FOSB KLC1 EIF2D SNX16 COPS2 PRPF31 GTF3C6 SMARCD2 PREPL WDR89 SRSF11 CHCHD2 ATG7 WDR53 ZNF446 APH1A ZHX1-C8orf76 DR1 SLBP
YME1L1 VCP CRCP PKM YTHDF1 RAB10 VPS29 PRPSAP1 DHDDS MITD1 ANAPC7 FADS1 RAB3C AFG1L HSBP1 COPZ1 ZFYVE19 MRM3 EXD3 FBXO33 TMBIM4 VTA1 ERBB2 TMEM248 NME3
SASS6 API5 CCDC50 MOB4 RNASEH1 C19orf47 PABPN1 SUPT4H1 C8orf44 STRN RCAN1 EXOSC7 EXOC3 RBAK-RBAKDN SLMAP AIRIM DDX42 MED31 CHAC2 RPS27 ALKBH4 NDUFA7 FASTK CYB5D2 PYROXD1
TOMM40L ANO6 LZIC ZCCHC7 NSMCE3 EXOC1 PIGT IMP3 FIZ1 PPP5C CDC45 DUS1L AAGAB IARS1 NKAP PLPBP MYORG DRC8 SRSF5 TYW1 CDKAL1 CREBRF RBM39 NUS1 CELSR3
NDUFA10 AKAP8L RPL24 COPB1 FANCD2 RPUSD4 UBB NSFL1C RPS19BP1 ZNF410 ZNF436-AS1 MMACHC ARL6IP4 TCOF1 PPIB SNORA71D CCDC137 SRXN1 ZDHHC2 CHRAC1 PRICKLE3 TVP23C-CDRT4 SYS1 EXO1 CDC16
ANKRD24 PDSS2 WWP2 GEMIN7 TMPO NXT1 BOD1 EIF2B1 DNAJC12 RPS6KB1 GPAA1 GSDMD RPS2 ETF1 TERC ZNF829 RPL5 FAM114A2 MINDY2 MRPL28 GTPBP2 DIS3 GOLGB1 ATP6V1E1 FOXRED1
MRPL46 LIG1 PPP1R8 SCAND2P ARAF UTS2B AKTIP LRRC40 NR6A1 FAM78A DDX5 PICK1 MLLT11 VPS45 RNASEH2C ATP6V1A ZDHHC3 DCAF8 TMEM115 NDE1 OGFOD3 MYLK-AS1 CSNK2A1 NDUFC2-KCTD14 FKBP1A-SDCBP2
ARMC8 CYP24A1 XRN1 PSMD13 MLX MYO9B NUP42 NOP58 PRAF2 CLHC1 ARPP19 POLR2L FDX2 COX7B TM9SF1 ZNF79 PNO1 CAAP1 MKRN3 SLC25A16 NOL12 PLPP7 SNORD76 BLOC1S5 HIF1AN
VPS35 TADA3 PEX12 GTF2H3 RPL30 ADAT3 LYSMD1 SLC4A1AP EMG1 CCT8 COX5A CENPS-CORT NDUFAF5 ZNF221 RBM17 TRIM23 XRCC1 KPNA2 ANAPC15 SP3 SPG11 RAD23A TCP11L1 CCDC121 GTF2F2
FAM161B CEP63 H2BC20P DNM2 TECPR1 EDC3 FAM32A SELENOW NBR1 DNAJC9-AS1 RPL10 WDR87 STAT2 GTF2F1 PPID SSNA1 DNTTIP2 ARL6 MTIF2 GLA DDX31 RPS28 ZNF543 STX8 PNPLA8
PRXL2A SARS2 ARF3 TXNDC17 CEP41 SRSF4 KRT10-AS1 ESS2 STMN1 CCDC25 CHMP1A PIGQ BLZF1 MBTPS2 LINC01547 RBM41 KIF11 ARPC1A ZBTB17 SAR1B RNF113A SNORD18A ZNF432 DHX35 IPPK
RHOU VPS53 G3BP1 CYCS TEX14 CHEK2 HSPH1 CPSF4 TMEM129 TRIAP1 PPP1R15A GTSE1-DT ZNF25 ASB7 BCLAF1 ANKIB1 SMG7 MED11 ACTR3B ZNF146 ZBTB43 PTCD1 TOX4 UTP14A ABCE1
CDC73 MCEE ADI1 RALGAPA1 NAPEPLD COMMD9 MIR4482 JTB SCAND1 TMEM263 ARFGEF2 DYM WDR35 FDXR PGAM5 NSL1 MED18 ARHGAP44 ATG101 UBE2Q1 COMMD10 TPI1P2 MCRIP1 IQCH PGAP3
PPIL3 EIF3F RPS5 ZNF587 XRCC6 EIF2B4 CSNK1A1 LOC100289511 RDH11 HDLBP

Gene list: SIX5_A549_hg19_1
